bone remodeling disease
Mus musculus, Alliance of Genome Resources disease annotations

A bone disease that results in formation or resorption abnormalities located in bone.

Identifier: DOID:0080005
Parent terms: is a bone disease
Child terms with annotated genes: kyphomelic dysplasia (1); bone resorption disease (105); osteomalacia (4); rickets (18); hyperostosis (35); osteosclerosis (38); Bent Bone Dysplasia Syndrome (2)
Evidence codes: TAS traceable author statement

Associated genes (1):
- Idh2 (isocitrate dehydrogenase 2 (NADP+), mitochondrial): implicated, TAS (Idh2<tm1Jwpk>) PMID:29527922

Further genes annotated to more specific terms (178):
Ace, Ace2, Acp5, Ager, Agtr1a, Agtr2, Akp3, Alpi, Alpl, Alppl2, Amer1, Ank, Anxa11, Ar, Atp6v0a1, Atp6v0a2, Atp6v0a4, Atp6v1h, Axin1, Banf1, Banf2, Bax, Bcl2, Bglap, Bglap2,
Bglap3, Bmp15, Bmp2, Ca2, Calcr, Ccdc154, Ccn2, Cftr, Ciita, Clcn3, Clcn4, Clcn5, Clcn7, Col1a1, Col1a2, Copb2, Csf1, Csf1r, Ctsk, Cxcl3, Cxcr4, Cyp17a1, Cyp19a1, Cyp27b1, Cyp2r1,
Cyp3a13, Dmp1, Dspp, Egf, Eln, Esr1, Esr2, Ext1, Ext2, Extl1, Extl3, Fam111a, Fam20c, Fgf2, Fgf23, Fgfr2, Foxl1, Gc, Gh, Ghr, Gja1, Golm1, Gsr, Gstp1, Gstp2,
Gstp3, Gy, Hif1a, Hnrnpa1, Hnrnpa2b1, Hnrnpa3, Hnrnpab, Id4, Ifngr1, Ifnl2, Ifnl3, Igf1, Igf1r, Igf2, Igfbp3, Ikbkg, Il10, Il1a, Il1b, Il1rn, Il6, Inpp5d, Irak3, Irs1, Irs2,
Itgav, Lama5, Lemd3, Lep, Lepr, Lmna, Lrp4, Lrp5, Lrp6, Lrrk1, Ly6a, Mafb, Map2k1, Mapk14, Mas1, Mill1, Mitf, Mmp14, Mmp2, Mmp9, Msi1, Msi2, Mtnr1a, Myc, Nfatc1,
Nherf1, Nherf2, Nherf4, Notch2, Nrip1, Optn, Oscar, Ostm1, Pcna, Pdlim4, Pdzk1, Pfn1, Phex, Plekhm1, Pls3, Polr3b, Pparg, Psmc5, Ptger4, Pth, Pth1r, Ptk2b, Ptpn11, Rr20, Runx2,
Sh3bp2, Sirt1, Slc10a7, Slc29a1, Slc34a1, Slc34a3, Slc39a14, Slc4a2, Slc6a14, Snx10, Sod2, Sost, Sqstm1, Tbce, Tcirg1, Terc, Tgfb1, Tgfb2, Tmem53, Tnf, Tnfrsf11a, Tnfrsf11b, Tnfrsf1b, Tnfsf11, Vcp,
Vdr, Vtn, Zfp687
